Organism: Mus musculus
Source: miEAA, miRPathDB GO Biological process mature

microRNAs (1):
mmu-miR-16-5p

microRNA set: cilium assembly
